# QUAZEPAM

Organism: Homo sapiens
Source: Probes & Drugs

Targets (17):
- GABRA1 (gamma-aminobutyric acid type A receptor subunit alpha1): positive allosteric modulator; drug target
- GABRA2 (gamma-aminobutyric acid type A receptor subunit alpha2): positive allosteric modulator; drug target
- GABRA3 (gamma-aminobutyric acid type A receptor subunit alpha3): positive allosteric modulator; drug target
- GABRA4 (gamma-aminobutyric acid type A receptor subunit alpha4): positive allosteric modulator; drug target
- GABRA5 (gamma-aminobutyric acid type A receptor subunit alpha5): positive allosteric modulator; drug target
- GABRA6 (gamma-aminobutyric acid type A receptor subunit alpha6): positive allosteric modulator; drug target
- GABRB1 (gamma-aminobutyric acid type A receptor subunit beta1): positive allosteric modulator; drug target
- GABRB2 (gamma-aminobutyric acid type A receptor subunit beta2): positive allosteric modulator; drug target
- GABRB3 (gamma-aminobutyric acid type A receptor subunit beta3): positive allosteric modulator; drug target
- GABRD (gamma-aminobutyric acid type A receptor subunit delta): positive allosteric modulator; drug target
- GABRE (gamma-aminobutyric acid type A receptor subunit epsilon): positive allosteric modulator; drug target
- GABRG1 (gamma-aminobutyric acid type A receptor subunit gamma1): positive allosteric modulator; drug target
- GABRG2 (gamma-aminobutyric acid type A receptor subunit gamma2): positive allosteric modulator; drug target
- GABRG3 (gamma-aminobutyric acid type A receptor subunit gamma3): positive allosteric modulator; drug target
- GABRP (gamma-aminobutyric acid type A receptor subunit pi): positive allosteric modulator; drug target
- GABRQ (gamma-aminobutyric acid type A receptor subunit theta): positive allosteric modulator; drug target
- TSPO (translocator protein): modulator
